# autosomal recessive nonsyndromic deafness 102

Organism: Rattus norvegicus
Source: Rat Genome Database disease ontology annotations
Evidence codes: ISO sequence orthology

An autosomal recessive nonsyndromic deafness that has material basis in mutation in the EPS8 gene on chromosome 12p12.

Genes annotated directly (1):
- Eps8 (EGFR pathway substrate 8, signaling adaptor): ISO from OMIM; ISO from ClinVar PMID:24033266

Identifier: DOID:0110463
Synonyms: autosomal recessive deafness 102; AUTOSOMAL RECESSIVE NONSYNDROMIC HEARING LOSS 102; DFNB102; EPS8-related condition
Parent terms: is a autosomal recessive nonsyndromic deafness
